mir-344
Mus musculus, miEAA, miRBase Family precursor

microRNAs (13):
- mmu-mir-344d-2
- mmu-mir-344h-1
- mmu-mir-344d-3
- mmu-mir-344g
- mmu-mir-344b
- mmu-mir-344i
- mmu-mir-344c
- mmu-mir-344h-2
- mmu-mir-344-1
- mmu-mir-344d-1
- mmu-mir-344f
- mmu-mir-344-2
- mmu-mir-344e
